transverse filament
Macaca mulatta, Gene Ontology annotations

A structural unit of the synaptonemal complex that spans the regions between the lateral elements and connects them.

Identifier: GO:0000802
Parent terms: is a cellular anatomical structure; part of synaptonemal complex
Aspect: cellular component
Evidence codes: IBA biological aspect of ancestor; IEA electronic annotation

Genes annotated directly (2):
- STAG3 (STAG3 cohesin complex component): located in, IEA
- SYCP1 (synaptonemal complex protein 1): is active in, IBA | located in, IEA
